Organism: Homo sapiens
Source: Harmonizome dataset HMDB Metabolites of Enzymes
Set type: metabolite
Association: protein-metabolite associations by manual literature curation
Measurement: association by literature curation

Genes (34):
APOA1, APOA4, APOA5, APOB, APOC3, APOE, CD36, CEL, CES1, CETP, CPT1A, CPT1B, CPT2, DGAT1, DGAT2, LIPA, LIPC, LIPE, LIPF, LIPG, LPL, MGLL, MOGAT1, MOGAT2, MOGAT3,
MTTP, P4HB, PLB1, PNLIP, PNLIPRP1, PNLIPRP2, PNPLA3, PNPLA4, SLC27A1

Set: TG(15:0/20:3n6/20:2n6)
Link: http://www.hmdb.ca/metabolites/HMDB43498
